Organism: Homo sapiens
Source: Harmonizome dataset GO Biological Process Annotations 2023
Set type: biological process
Association: gene-biological process associations from curated gene annotations
Measurement: association by literature curation

Genes (9):
ACTN1, CARMIL1, CARMIL2, COBL, LCP1, PLS1, PLS3, SPIRE1, SPIRE2

Gene list: actin filament network formation
The assembly of a network of actin filaments; actin filaments on different axes and with differing orientations are crosslinked together to form a mesh of filaments. (Gene Ontology, GO_0051639)
Link: http://amigo.geneontology.org/amigo/term/GO_0051639
